# pbc

Organism: Homo sapiens
Source: Harmonizome dataset GeneRIF Biological Term Annotations
Set type: biological term
Association: gene-biological term associations from literature-supported statements describing functions of genes
Measurement: association by literature curation

Genes (24):
- ABCB1 (ATP binding cassette subfamily B member 1)
- ABCB4 (ATP binding cassette subfamily B member 4)
- BCL2L11 (BCL2 like 11)
- BDNF (brain derived neurotrophic factor)
- CD180 (CD180 molecule)
- COL1A1 (collagen type I alpha 1 chain)
- CTLA4 (cytotoxic T-lymphocyte associated protein 4)
- CXCL10 (C-X-C motif chemokine ligand 10)
- CXCL9 (C-X-C motif chemokine ligand 9)
- DLAT (dihydrolipoamide S-acetyltransferase)
- ESR1 (estrogen receptor 1)
- FAS (Fas cell surface death receptor)
- HLA-A (major histocompatibility complex, class I, A)
- HLA-DQA1 (major histocompatibility complex, class II, DQ alpha 1)
- HLA-DQB1 (major histocompatibility complex, class II, DQ beta 1)
- HLA-DRB1 (major histocompatibility complex, class II, DR beta 1)
- IDO1 (indoleamine 2,3-dioxygenase 1)
- LSM14A (LSM14A mRNA processing body assembly factor)
- PDHX (pyruvate dehydrogenase complex component X)
- PPARG (peroxisome proliferator activated receptor gamma)
- PTPN22 (protein tyrosine phosphatase non-receptor type 22)
- SLC4A2 (solute carrier family 4 member 2)
- TLR4 (toll like receptor 4)
- TNF (tumor necrosis factor)
